Organism: Sus scrofa
Source: Gene Ontology annotations
Aspect: biological process
Evidence codes: IEA electronic annotation

Genes annotated directly: involved in, IEA (4):
- HCLS1 (hematopoietic cell-specific Lyn substrate 1)
- XPO4 (exportin 4)
- RANBP17 (RAN binding protein 17)
- XPO7 (exportin 7)

Further genes annotated to more specific terms (155):
A0A5G2QIU1, A0A8W4F7V8, A0A8W4F892, A0A8W4FF30, A0A8W4FGL5, A0A8W4FJ50, A0A8W4FRL2, AKIRIN2, ANKLE1, ANP32A, APPL2, ATF2, ATXN1, BCL3, CALR, CCHCR1, CDAN1, CDKN1A, CHTOP, CITED1, CSE1L, DDX19B, DDX25, DDX39A, DDX39B,
DESI1, E2F3, EGR2, EIF4A3, EIF4ENIF1, EIF6, ENY2, F1RYG3, F1RYG7, F1SRM6, FAM53A, FAM53B, FAM53C, FMR1, FYTTD1, GLE1, GPN1, HIKESHI, HNRNPA1, IPO11, IPO13, IPO4, IPO5, IPO8, IPO9,
KPNA1, KPNA2, KPNA3, KPNA4, KPNA5, KPNA6, KPNA7, KPNB1, LOC100524144, LOC102159943, LOC110258677, LSG1, LTV1, LZTS2, MAGOH, MALT1, MCM3AP, MMP12, NCBP1, NCBP2, NCBP2L, NCBP3, NDC1, NEMF, NOP9,
NOTCH1, NPAP1, NPM1, NUP107, NUP133, NUP153, NUP155, NUP160, NUP188, NUP205, NUP214, NUP35, NUP42, NUP50, NUP62, NUP62CL, NUP85, NUP88, NUP93, NUP98, NUTF2, NXF1, NXT1, NXT2, PABPN1,
PCID2, PHAX, PKD1, POLDIP3, POM121C, PRICKLE1, PTTG1IP, RAE1, RAN, RANBP1, RANBP3L, RANBP6, RANGAP1, RBM15B, RBM8A, RGPD4, RGS14, RITA1, RPAIN, SARNP, SDAD1, SEC13, SEM1, SIRT6, SNUPN,
SPRN, SQSTM1, SRSF3, SSB, STAT3, STK3, STK4, STRADA, STRADB, TENT4B, TERT, TGFB1, THOC1, THOC2, THOC3, THOC5, THOC6, TMCO6, TNPO1, TNPO2, TNPO3, TPR, XPO1, XPO5, XPO6,
XPOT, YTHDC1, ZC3H11A, ZC3H11D, ZDHHC18

GO term: nuclear transport
The directed movement of substances into, out of, or within the nucleus.
Identifier: GO:0051169
Synonyms: nucleus transport
Parent terms: is a intracellular transport
Child terms with annotated genes: nucleocytoplasmic transport (158)
